Organism: Sus scrofa
Source: Gene Ontology annotations
Aspect: biological process
Evidence codes: IBA biological aspect of ancestor; IEA electronic annotation; ISS sequence or structural similarity

Genes annotated directly (8):
- BRIP1 (BRCA1 interacting helicase 1): involved in, IEA
- SPRTN (SprT-like N-terminal domain): involved in, IBA; IEA
- HMCES (5-hydroxymethylcytosine binding, ES cell specific): involved in, IEA; IBA
- VCP (valosin containing protein): involved in, IEA; ISS
- VCPIP1 (valosin containing protein interacting protein 1): involved in, IBA; IEA
- FAM111B (FAM111 trypsin like peptidase B): involved in, IBA
- TEX264 (testis expressed 264, ER-phagy receptor): involved in, IEA
- FAM111A (FAM111 trypsin like peptidase A): involved in, IBA; IEA

GO term: protein-DNA covalent cross-linking repair
The removal of covalent cross-link between DNA and a protein.
Identifier: GO:0106300
Synonyms: resolution of protein-DNA covalent cross-linking
Parent terms: is a DNA repair
